GO0000118 histone deacetylase complex
Homo sapiens, miEAA, miRWalk GO mature

microRNAs (63):
- hsa-let-7a-5p
- hsa-let-7b-5p
- hsa-let-7e-5p
- hsa-miR-1-3p
- hsa-miR-106b-5p
- hsa-miR-122-5p
- hsa-miR-125b-2-3p
- hsa-miR-1301-3p
- hsa-miR-130b-3p
- hsa-miR-140-5p
- hsa-miR-146a-5p
- hsa-miR-148b-3p
- hsa-miR-149-5p
- hsa-miR-15b-5p
- hsa-miR-17-5p
- hsa-miR-181a-5p
- hsa-miR-181b-5p
- hsa-miR-186-5p
- hsa-miR-192-5p
- hsa-miR-196a-5p
- hsa-miR-197-3p
- hsa-miR-19b-3p
- hsa-miR-21-5p
- hsa-miR-215-5p
- hsa-miR-22-3p
- hsa-miR-221-3p
- hsa-miR-222-3p
- hsa-miR-24-3p
- hsa-miR-25-3p
- hsa-miR-26b-5p
- hsa-miR-29b-3p
- hsa-miR-30a-5p
- hsa-miR-30c-5p
- hsa-mir-31
- hsa-miR-31-5p
- hsa-miR-32-5p
- hsa-miR-320a-3p
- hsa-miR-320b
- hsa-miR-324-3p
- hsa-miR-324-5p
- hsa-miR-335-5p
- hsa-miR-339-5p
- hsa-miR-33a-5p
- hsa-miR-34a-5p
- hsa-miR-365a-3p
- hsa-miR-375-3p
- hsa-miR-423-3p
- hsa-miR-433-3p
- hsa-miR-449a
- hsa-miR-449b-5p
- hsa-miR-484
- hsa-miR-505-3p
- hsa-miR-505-5p
- hsa-miR-548a-3p
- hsa-miR-559
- hsa-miR-590-3p
- hsa-miR-615-3p
- hsa-miR-661
- hsa-miR-671-5p
- hsa-miR-877-5p
- hsa-miR-92a-3p
- hsa-miR-93-5p
- hsa-miR-98-5p
